# Adenocarcinoma Of Esophagus

Organism: Homo sapiens
Source: Enrichr library DisGeNET
Set type: genes associated with a disease
Resource: https://www.disgenet.org

Genes (298):
A1CF, ABL1, ACTB, ADIPOQ, ADIPOR1, ADIPOR2, ADRB2, AFAP1-AS1, AICDA, AKAP12, AKR1A1, AKR1B10, AKR1C2, ALDH1A2, AMPD1, APC, APOBEC1, AR, ARHGAP24, ARHGEF7, ARID1A, ASCC1, ASIP, ASPA, ASPM,
ASS1, ASZ1, ATG5, AURKA, AXIN2, AXL, BARX1, BCAS3, BCL2, BECN1, BFAR, BIRC3, BTG3, C3, CALCR, CALR, CASP7, CASP8, CASP9, CCND1, CD40, CD55, CDH1, CDH13, CDH17,
CDK1, CDK9, CDKN1A, CDKN2A, CDX2, CEP72, CFTR, CRTC1, CRYZ, CTAG1A, CTAG1B, CTHRC1, CTSB, CTSD, CTSE, CXCL8, CYLD, CYP19A1, DAP, DCLK1, DECR1, DKK1, DKK3, DOCK2, EGF,
EGFR, EIF4A2, EIF4E, EIF4G1, ELMO1, ENG, EPCAM, EPHA8, EPHB2, ERBB2, ERBB3, ERCC1, ERCC2, ESR1, ETV1, ETV4, F2R, FAS, FASLG, FASN, FGF1, FGF13, FGF2, FGFR4, FHIT,
FKBP4, FKBP5, FLT1, FOXF1, FOXM1, FOXP1, FRA7G, FRZB, FTH1, GATA4, GATA5, GATA6, GDF15, GDF7, GHRL, GLI1, GOLM1, GPBAR1, GPX7, GSTK1, GSTP1, H2AX, HGF, HIF1AN, HNF1A,
HNF1A-AS1, HSPB1, HSPB2, HSPB3, ICAM1, IGF1, IGF1R, IGFBP2, IGFBP3, IGFBP7, IL18, IL6, IRF1, JAK2, KDR, KHDRBS2, KRAS, KRT13, KRT7, LEP, LGALS9, LIN54, LINC00208, MAGEB6, MAP3K7,
MAPK1, MAX, MDM2, MEGF8, MET, MGMT, MIR143, MIR145, MIR148A, MIR17HG, MIR192, MIR200A, MIR203A, MIR205, MIR21, MIR215, MIR223, MIR25, MIR31, MIR330, MIR375, MIRLET7C, MMP1, MMP12, MMP14,
MMP2, MMP3, MMP7, MMP9, MSRA, MT-CO1, MT-CO2, MTAP, MTHFR, MTOR, MTR, MUC1, MUC2, MUC5AC, MUCL1, MXD1, MYC, NELL1, NFKB1, NOC2L, NOS3, NOX5, NQO1, NR1H2, NR1H4,
NR2C2, NUDT6, OR5V1, OXT, OXTR, PADI4, PARP1, PDCD1LG2, PDGFRB, PGR, PIK3CA, PIK3CB, PITX1, PKP1, PLA2G1B, PLB1, PLK1, PNO1, POLD1, POTEF, PPARG, PRKCZ, PROM1, PTBP1, PTGER2,
PTGER4, PTGES, PTGS1, PTGS2, RAB40B, RAC1, RARA, RBM38, RBMS3, RFC3, RMC1, ROCK2, ROPN1L, RPS6KB1, RUNX3, S1PR1, SAFB, SELENBP1, SELENOP, SEMA6A, SFRP1, SGSM3, SKI, SLC12A9, SLC67A1,
SLC6A8, SLCO6A1, SMAD4, SMARCA2, SOX2, SOX9, SPAG11A, SPAG11B, SPARC, SPART, SPP1, SRRM2, SRY, STAT3, STMN1, STS, SULT1E1, TAC1, TBX5, TFF1, TIMP1, TIMP3, TLR2, TLR3, TLR4,
TMOD1, TNF, TNFRSF10A, TNFRSF12A, TNFSF10, TP53, TP73, TPPP, TSC2, TSPAN18, TYMP, TYMS, UBE2C, UBL5, UHRF1, VDR, VEGFA, VIM, VTA1, XPC, XRCC1, XRCC3, YWHAZ
